Turnip mosaic virus: curated Gene Ontology annotations
Source: UniProt-GOA
Evidence codes: EXP inferred from experiment; IDA direct assay; IMP mutant phenotype; IPI physical interaction; ISS sequence or structural similarity

positive stranded viral RNA replication (biological process, GO:0039690)
- P89509 (Genome polyprotein): involved in, IMP PMID:28735115

transport of virus in host, cell to cell (biological process, GO:0046740)
- P0CK11 (P3N-PIPO polyprotein): involved in, IMP PMID:28735115
- P89509: acts upstream of or within, IDA PMID:25878114

host cell cytoplasm (cellular component, GO:0030430)
- P89509: located in, EXP PMID:25878114; located in, ISS; located in, IDA PMID:25878114

host cell cytoplasmic vesicle (cellular component, GO:0044161)
- P89509: located in, EXP PMID:25878114; located in, ISS

host cell membrane (cellular component, GO:0033644)
- P89509: located in, EXP PMID:25878114; located in, IDA PMID:25878114

host cell nucleus (cellular component, GO:0042025)
- P89509: located in, ISS; located in, EXP PMID:25878114; located in, IDA PMID:25878114

viral factory (cellular component, GO:0039713)
- P89509: located in, IDA PMID:25878114

RNA-directed RNA polymerase activity (molecular function, GO:0003968)
- P89509: enables, IMP PMID:25878114

protein binding (molecular function, GO:0005515)
- P0CK11: enables, IPI with UniProtKB:Q96262 PMID:22511869
- P89509: enables, IPI with UniProtKB:Q9SFU0 PMID:25878114
